Set: PMC2858523__F1
Species: Homo sapiens
Database: Harmonizome dataset PFOCR Pathway Figure Associations 2023
Description: Schematic diagram showing the RAS-MAPK signal transduction pathway and affected disease genes in disorders of the neurocardiofacialcutaneous syndrome family (Pathway Figure Optical Character Recognition, )
Study: PMC2858523
Link: https://pfocr.wikipathways.org/figures/PMC2858523__F1.html
Set type: pathway

Genes (11):
SHOC2, BRAF, RAF1, CS, NF1, SOS1, HRAS, GRB2, SPRED1, KRAS, PTPN11
